Organism: Xenopus tropicalis
Source: Gene Ontology annotations
Aspect: cellular component
Evidence codes: IBA biological aspect of ancestor; IEA electronic annotation

Genes annotated directly (4):
- mtx1 (metaxin 1): part of, IEA; IBA
- mtx3 (metaxin 3): part of, IEA; IBA
- samm50 (SAMM50 sorting and assembly machinery component): part of, IBA
- mtx2 (metaxin 2): part of, IEA; IBA

GO term: SAM complex
A large complex of the mitochondrial outer membrane that mediates sorting of some imported proteins to the outer membrane and their assembly in the membrane; functions after import of incoming proteins by the mitochondrial outer membrane translocase complex.
Identifier: GO:0001401
Synonyms: mitochondrial sorting and assembly machinery complex; TOB complex
Parent terms: is a mitochondrial outer membrane translocase complex
